# PD228680

Organism: Homo sapiens
Source: Probes & Drugs

Targets (8):
- ALDH1A1 (aldehyde dehydrogenase 1 family member A1): biochemical pActivity 4.4
- CYP1A2 (cytochrome P450 family 1 subfamily A member 2): biochemical pActivity 6.95
- CYP2C19 (cytochrome P450 family 2 subfamily C member 19): biochemical pActivity 5.5
- CYP3A4 (cytochrome P450 family 3 subfamily A member 4): biochemical pActivity 5.0
- HPGD (15-hydroxyprostaglandin dehydrogenase): biochemical pActivity 4.8
- KDM4E (lysine demethylase 4E): biochemical pActivity 6.05
- LMNA (lamin A/C): biochemical pActivity 4.9
- MAPT (microtubule associated protein tau): biochemical pActivity 5.5
